Organism: Mus musculus
Source: TFLink, small-scale evidence

Targets (22):
- Ide (insulin degrading enzyme): inferred by curator [TRRUST]; PMID 22870279, 29087512
- Cox4i1 (cytochrome c oxidase subunit 4I1): chromatin immunoprecipitation assay, inferred by curator [GTRD, TRRUST]; PMID 29087512, 27924024, 19144849
- Mt1 (metallothionein 1): chromatin immunoprecipitation assay, inferred by curator [GTRD, TRRUST]; PMID 29087512, 27924024, 24462598
- Il1rn (interleukin 1 receptor antagonist): inferred by curator [TRRUST]; PMID 21454555, 29087512
- Gria2 (glutamate receptor, ionotropic, AMPA2 (alpha 2)): inferred by curator [TRRUST]; PMID 29087512, 19166514
- Cox17 (cytochrome c oxidase assembly protein 17, copper chaperone): chromatin immunoprecipitation assay, inferred by curator [GTRD, TRRUST]; PMID 11997103, 29087512, 27924024
- Kif17 (kinesin family member 17): chromatin immunoprecipitation assay, inferred by curator [GTRD, TRRUST]; PMID 21172391, 29087512, 27924024
- Nos1 (nitric oxide synthase 1, neuronal): chromatin immunoprecipitation assay, inferred by curator [GTRD, TRRUST]; PMID 19615412, 29087512, 27924024
- Sdha (succinate dehydrogenase complex, subunit A, flavoprotein (Fp)): chromatin immunoprecipitation assay, inferred by curator [GTRD, TRRUST]; PMID 9492280, 29087512, 27924024
- Grin2b (glutamate receptor, ionotropic, NMDA2B (epsilon 2)): inferred by curator [TRRUST]; PMID 29087512, 19144849
- Atp1a1 (ATPase, Na+/K+ transporting, alpha 1 polypeptide): chromatin immunoprecipitation assay, inferred by curator [GTRD, TRRUST]; PMID 23048038, 29087512, 27924024
- Hmox1 (heme oxygenase 1): chromatin immunoprecipitation assay, inferred by curator [GTRD, TRRUST]; PMID 29087512, 18210237, 27924024
- Grin1 (glutamate receptor, ionotropic, NMDA1 (zeta 1)): chromatin immunoprecipitation assay, inferred by curator [GTRD, TRRUST]; PMID 29087512, 27924024, 19144849
- Fcgr3 (Fc receptor, IgG, low affinity III): inferred by curator [TRRUST]; PMID 9580677, 29087512
- Sirt6 (sirtuin 6): chromatin immunoprecipitation assay, inferred by curator [GTRD, TRRUST]; PMID 29087512, 27924024, 20816089
- Nectin2 (nectin cell adhesion molecule 2): inferred by curator [TRRUST]; PMID 10777530, 29087512
- Atp1b1 (ATPase, Na+/K+ transporting, beta 1 polypeptide): chromatin immunoprecipitation assay, inferred by curator [GTRD, TRRUST]; PMID 23048038, 29087512, 27924024
- Cd47 (CD47 antigen (Rh-related antigen, integrin-associated signal transducer)): chromatin immunoprecipitation assay, inferred by curator [GTRD, TRRUST]; PMID 14747477, 29087512, 27924024
- Fmr1 (fragile X messenger ribonucleoprotein 1): inferred by curator [TRRUST]; PMID 11058604, 18782566, 29087512
- Nr3c1 (nuclear receptor subfamily 3, group C, member 1): inferred by curator [TRRUST]; PMID 22491064, 29087512
- Sp7 (Sp7 transcription factor 7): inferred by curator [TRRUST]; PMID 17510056, 29087512
- Tfam (transcription factor A, mitochondrial): chromatin immunoprecipitation assay, inferred by curator [GTRD, TRRUST]; PMID 25615794, 29087512, 27924024

Transcription factor: Nrf1 (nuclear respiratory factor 1)
